Organism: Mus musculus
Source: Alliance of Genome Resources disease annotations
Evidence codes: IEA electronic annotation

Associated genes (1):
- Col4a1 (collagen, type IV, alpha 1): implicated via orthology, IEA based on COL4A1 (Hsa)

Disease: retinal arterial tortuosity
An artery disease characterized by pronounced tortuosity of second- and third-order retinal arteries with normal first-order arteries and venous system that has material basis in heterozygous mutation in the COL4A1 gene on chromosome 13q34.
Identifier: DOID:0111547
Synonyms: RATOR; retinal arteriolar tortuosity; RETINAL HEMORRHAGE WITH VASCULAR TORTUOSITY; tortuosity of retinal arteries
Parent terms: is a autosomal dominant disease; is a artery disease; is a retinal disease; is a Retinal Hemorrhage; is a Vascular Malformations
